microRNA set: CUGAUCG
Species: Mus musculus
Database: miEAA, miRBase Seed family mature

microRNAs (1):
- mmu-miR-1843a-3p
